# H3K27me3_H1 BMP4 Derived Trophoblast Cultured Cells

Organism: Homo sapiens
Source: Harmonizome dataset Roadmap Epigenomics Histone Modification Site Profiles
Set type: histone modification site profile
Association: gene-histone modification site profile associations by modification of histone near gene in cell or tissue
Measurement: histone DNA-binding by ChIP-seq

Genes (1361):
A4GALT, AACS, ABCA2, ABCB4, ABCG4, ABHD12B, ABHD15, ABITRAM, ABTB1, ACO1, ACOT7, ACOXL, ACP5, ACP7, ACSL6, ACTA2, ACTL6B, ACTRT2, ACVR1C, ACVRL1, ADAM12, ADAM15, ADAM17, ADAM22, ADAM23,
ADAM33, ADAMTS16, ADAMTS20, ADAMTS5, ADAMTSL3, ADARB1, ADCY2, ADCY5, ADCY8, ADCY9, ADCYAP1, ADCYAP1R1, ADGRA1, ADM5, ADNP2, ADRA1A, ADRB1, ADRB2, AGPAT2, AGPAT3, AKAIN1, AKR1E2, ALDH1A2, ALDH1L1, ALDH1L2,
ALDH5A1, ALOX12, ALOX15, ALOX15P1, ALOX5, AMER2, AMPD3, AMPH, ANKDD1A, ANKK1, ANKMY1, ANKRD12, ANKRD18B, ANKRD18DP, ANKRD27, ANKRD29, ANO7, ANPEP, AP1B1P1, AP1S3, APOM, AQP2, ARHGAP12, ARHGAP26, ARHGAP27,
ARHGAP36, ARHGAP5, ARHGEF12, ARHGEF28, ARHGEF40, ARK2C, ARL4C, ARL5C, ARMC5, ARSA, ARSJ, ARTN, ASB1, ASCL2, ASCL4, ASRGL1, ASTN1, ASTN2, ASXL1, ATCAY, ATG4B, ATP2A1, ATP5MJ, ATP6V1C2, ATP8A2,
ATP8B3, ATRNL1, AVPI1, B3GNT3, B3GNT4, B3GNT7, BACC1, BAG4, BARHL1, BATF3, BBS5, BCL7A, BDNF, BEAN1, BEND3, BHMT, BICC1, BICDL1, BIVM, BMP8A, BMP8B, BNC1, BNIP3, BOLL, BRAT1,
BRSK2, BRWD1, BSN, BSN-DT, BSPRY, BST2, BSX, BTBD17, BTN1A1, C1orf159, C1orf87, C1orf94, C1QL1, C1QL2, C1QL3, C1QTNF1, C1QTNF2, C1QTNF4, C1S, C22orf23, C2CD2, C2CD4A, C2CD4B, C3orf80, C6orf120,
C7orf57, C8orf34, CACHD1, CACNA1A, CACNA1E, CACNG4, CADM4, CADPS, CALCA, CALY, CAMK2B, CAMK2G, CAMK2N1, CAMK2N2, CAPN7, CASR, CASZ1, CAVIN3, CBLN4, CBX3, CCDC166, CCDC170, CCDC78, CCDC85A, CCN3,
CCNA1, CCND3, CD177, CD300A, CD34, CD38, CD3G, CD70, CDC27, CDC42BPB, CDCA7L, CDCP1, CDH13, CDH6, CDH8, CDHR1, CDIP1, CDK5R2, CDKN1C, CDX4, CDYL2, CEACAM5, CEBPA, CELF5, CELSR1,
CEMIP, CEP170, CEP19, CERS6, CFAP276, CFAP46, CFAP77, CH25H, CHCT1, CHDH, CHKB, CHKB-CPT1B, CHRD, CHRM2, CHRNA7, CHRNB4, CHST2, CHSY3, CIAO2B, CIART, CIDEA, CITED1, CKM, CLCN2, CLDN3,
CLEC2L, CLEC4GP1, CLMB, CLN6, CLSTN1, CLTCL1, CLVS2, CMPK2, CMTM2, CMTM8, CNBP, CNGA3, CNMD, CNNM2, CNPY1, CNTFR, CNTNAP5, COBL, COBLL1, COL14A1, COL24A1, COLGALT2, COPZ2, CORO1A, CORO2B,
CORO7, CORO7-PAM16, COX6B2, CPD, CPEB1, CPNE4, CPTP, CPXM1, CPXM2, CR2, CRABP2, CRACDL, CRAMP1, CREG2, CRHBP, CRIP1, CRYBB1, CRYBG1, CSPG5, CTCF, CTNND2, CTSH, CXCL12, CXCL14, CXCR4,
CYGB, CYMP, CYP1A1, CYP24A1, CYP2U1, CYP4X1, DACH1, DACT2, DBP, DBX2, DCC, DCHS1, DCLK1, DCLK2, DCUN1D2, DCUN1D3, DDHD2, DDIT4L, DDRGK1, DEF8, DEFB123, DEGS2, DENND5B, DGCR5, DGKG,
DGKH, DGKI, DGKK, DHRS12, DIP2A, DIP2C, DIPK1C, DIRAS1, DISP3, DIXDC1, DKK3, DLEU7, DLL1, DLX3, DMRTA2, DMTN, DNAAF1, DNAAF5, DNAH10, DNASE1L2, DNER, DNM3, DNMT3B, DOC2B, DOCK10,
DOK6, DPF1, DPP6, DPP7, DPY19L2P2, DPYS, DRAM1, DRD5, DSC3, DSCAM, DSCC1, DTNBP1, DUSP4, DUSP9, DYDC1, DYDC2, DYNC1I1, DYNLL1, DYRK2, DYRK3, EBF2, ECRG4, EEF1AKMT2, EEFSEC, EFNB3,
EGFL6, EGFLAM, EGLN2, EGLN3, EGOT, EIF4E3, ELAPOR1, ELAVL3, ELAVL4, ELMOD1, ELOVL2, ELP1, EML5, EML6, EMX2, EN2, ENO2, ENO3, ENOPH1, ENOX1, ENTREP2, EP400, EPHA4, EPHA6, EPHA8,
EPHB1, ERLIN2, ERN2, ERO1B, ERVMER34-1, ESCO1, EXOSC10, EYA4, F13A1, F2R, F3, FAAH, FADD, FAM110C, FAM120A2P, FAM135B, FAM149A, FAM162B, FAM167B, FAM174A, FAM184B, FAM201A, FAM3D, FAM53A, FAM81A,
FAT4, FBLL1, FBLN7, FBXL14, FBXO21, FBXO32, FBXO33, FBXO41, FCHSD2, FEZF2, FGF10, FGF3, FGF4, FHAD1, FHOD1, FIGLA, FLJ22184, FLJ44511, FLT1, FLT3, FMN2, FMNL3, FN3KRP, FNDC1, FNDC3A,
FNDC4, FOS, FOSL1, FOXA2, FOXA3, FOXE1, FOXE3, FOXI2, FOXI3, FOXN4, FRAS1, FRG1BP, FRMD4B, FRMPD1, FRZB, FSTL4, FUT7, FXYD5, FXYD6, FXYD6-FXYD2, FZD7, FZD8, G0S2, G3BP2, GABBR2,
GABRA2, GABRB3, GABRD, GALNT17, GALNTL6, GAPDHS, GAREM2, GASK1A, GATM, GBX2, GCM2, GDAP1L1, GDNF, GFOD1, GFRA2, GFRA3, GHRH, GHSR, GIPC2, GJA3, GJA4, GJB2, GJD2, GLIPR2, GLP1R,
GLS2, GLT1D1, GNA13, GNAO1, GNG4, GNMT, GOLGA7B, GOLGA8B, GPC1, GPR101, GPR135, GPR139, GPR150, GPR153, GPR158, GPR176, GPR26, GPR50, GPR6, GPR62, GPR88, GPRIN3, GPS1, GREM1, GRIA1,
GRIN1, GRIN2A, GRIN3A, GRIN3B, GRM2, GRM6, GRM7, GRM8, GRP, GSC, GSC2, GSDMD, GSDME, GUCY1B1, H1-10, H1-10-AS1, H1-9P, H2AC17, H2BC17, HAPLN4, HAR1B, HCG4, HCK, HCRTR2, HDAC7,
HDAC9, HDGF, HDGFL3, HECTD1, HENMT1, HERPUD1, HHEX, HHIP, HID1, HIRA, HMGA2, HNF1B, HNRNPDL, HOOK3, HOXB5, HOXC8, HPCA, HRAS, HRK, HS3ST2, HS3ST3A1, HS3ST4, HS6ST3, HSF2BP, HSPB2,
HSPB2-C11orf52, HTR2C, HUNK, HYAL3, IBA57, IFI30, IGDCC4, IGF2BP2, IGFBP1, IGFBP2, IHH, IKZF3, IL10RA, IL12RB2, IL15, IL17B, IL17RB, IL27RA, ILDR1, ILDR2, IMP3, INA, INCA1, INPP4B, INSYN1,
INSYN2A, IPO5, IRF2, IRGM, IRS1, IST1, ITGA4, ITGA8, ITIH5, JADE2, JAK1, JAKMIP1, JMJD6, JUN, JUND, KANK4, KARS1, KCNA3, KCNAB3, KCNF1, KCNG3, KCNH1, KCNH4, KCNH6, KCNH8,
KCNIP4, KCNJ14, KCNJ4, KCNJ6, KCNK13, KCNK15, KCNK6, KCNMA1, KCNN1, KCNN2, KCNQ3, KCNS2, KDR, KDSR, KIAA1614, KIF17, KIF19, KIF5A, KIRREL2, KIRREL3, KISS1R, KL, KLC1, KLC2, KLF4,
KLF7, KLHL1, KLHL17, KLK10, KLK4, KNCN, KPNA3, KPNA4, KRT42P, KRT5, KRT83, KRT8P41, KRTAP16-1, KSR2, KY, L3MBTL4, LAMA1, LAMA3, LAMP3, LEKR1, LENG8, LEP, LGALS1, LGI2, LGR6,
LHB, LHX5, LIM2, LIMS2, LINC00304, LINC00523, LINC00574, LINC01547, LNPEP, LOC100126784, LOC100129518, LOC100132891, LOC100133461, LOC100289473, LOC100505622, LOC100506801, LOC143666, LOC253573, LOC283856, LOC284933, LOC344967, LOC392232, LOC440461, LOC554223, LOC646862,
LOC653486, LONRF3, LPAR1, LPAR3, LRAT, LRFN5, LRP11, LRR1, LRRC10B, LRRC18, LRRC25, LRRC26, LRRC47, LRRC4B, LRRC55, LRRC73, LRRC75A, LRRC8C, LRRC8C-DT, LRRN2, LTK, LYRM1, LYSMD2, MAB21L1, MAB21L2,
MAGI2, MAL2, MAN1C1, MANEAL, MAP3K10, MAP6, MAP7D2, MAPK4, MAPK8IP2, MAPKAPK5, MAPRE2, MARCHF3, MARCHF9, MBOAT2, MBP, MCC, MCHR2, MCIDAS, MDGA1, MDGA2, MDH2, MDK, ME3, MEDAG, MEGF6,
MEIOB, MEOX2, METTL23, MEX3B, MFSD2A, MGARP, MGAT5B, MGLL, MICAL2, MICAL3, MINAR1, MIR1227, MIR1258, MIR137, MIR1908, MIR193A, MIR2276, MIR2682, MIR3127, MIR3188, MIR337, MIR3659, MIR369, MIR380, MIR3909,
MIR409, MIR412, MIR4281, MIR4469, MIR4526, MIR4540, MIR4655, MIR4658, MIR4669, MIR4683, MIR4740, MIR4749, MIR4783, MIR4787, MIR486-1, MIR539, MIR935, MIR939, MIXL1, MKX, MLXIP, MLXIPL, MMP24, MN1, MOGAT3,
MORN1, MOXD1, MRAP2, MRFAP1, MRPL23-AS1, MRPS2, MSH6, MSL2, MST1L, MSX2, MSX2P1, MT1X, MT2A, MTMR7, MTMR9, MTNR1A, MTSS1, MUC12, MXD4, MYB, MYL7, MYL9, MYO10, MYO5A, MYOG,
MYOM3, MYRIP, N4BP2, NAA16, NAA80, NALCN, NANP, NAT14, NAV1, NBEA, NCR3LG1, NDNF, NDRG4, NEBL, NECAB1, NEFH, NELFB, NFASC, NFATC2, NGB, NIBAN1, NID1, NID2, NIM1K, NIN,
NINJ1, NKAIN2, NKPD1, NKX2-2, NKX2-4, NKX3-1, NMU, NMUR1, NOD1, NODAL, NOL4, NOS3, NOTO, NOVA2, NPAS1, NPAS4, NPBWR1, NPM2, NPNT, NPY, NPY5R, NR0B1, NR2E1, NR4A1, NRCAM,
NRG1, NRG2, NRG3, NRIP1, NRIP2, NRIP3, NSD3, NT5E, NTF3, NTN4, NTNG2, NUCLEOLIN, NUP210, NWD2, OAS3, OBSL1, OCIAD1, OLFM2, ONECUT2, OSBP2, OSBPL6, OXCT1, P2RX5, P2RX5-TAX1BP3, P4HA3,
PACC1, PADI2, PAG1, PAICS, PAPLN, PAPOLA, PAQR5, PARD3, PARP12, PARP14, PAWR, PAX1, PCBP4, PCDHGB8P, PCM1, PCP4L1, PCSK6, PCSK9, PDCD6IP, PDE4B, PDXP, PDZD4, PDZRN4, PECR, PENK,
PGAP4, PGD, PGR, PHACTR3, PHLDA1, PHLDA2, PHOSPHO1, PHYHIPL, PIANP, PIEZO2, PIK3AP1, PIK3CD, PIM3, PIP5K1B, PIPOX, PKDREJ, PLAAT4, PLCD1, PLCD4, PLD6, PLEKHA2, PLEKHH2, PLLP, PLXDC1, PLXNC1,
PNPO, POGLUT2, POLR2F, POU3F1, POU4F3, PPAT, PPFIA2, PPM1E, PPP1R13B, PPP1R14C, PPP1R16B, PPP1R3G, PPP2CA, PRDM14, PRDM16, PRIMA1, PRKAG2, PRKCB, PRKCE, PRKCG, PRMT8, PROK2, PRPH, PRR16, PRR18,
PRUNE2, PRXL2B, PSD, PSD2, PTCHD4, PTGDR, PTGDS, PTGER3, PTPN5, PTPRD, PTPRJ, PTPRO, PTPRT, PTTG1IP, PUS3, PVALEF, PYCARD, PYDC1, QRFP, QSOX1, RAB11FIP5, RAB14, RAB3A, RAMP2, RAMP3,
RANBP3, RAP1GAP, RAP1GAP2, RAP2B, RAPGEF4, RASA3, RASIP1, RASL10A, RB1CC1, RBM20, RBM24, RBP2, RBP4, RDH10, RDH8, REEP1, RELN, RER1, REST, RETREG1, RFNG, RFPL2, RFTN1, RFX6, RFX8,
RGCC, RGMA, RGS7, RGS9BP, RHBDL3, RHPN2, RIC3, RIMKLA, RIMS1, RIMS4, RIOK1, RIPOR1, RIPOR2, RIPPLY2, RNASET2, RNF138P1, RNF149, RNF157, RNF170, RNF175, RNF181, RNF212, ROCK1P1, ROGDI, ROR2,
RPRML, RPS27L, RPS6KA4, RRAGD, RRP1B, RSPO1, RSPO3, RSPO4, RTL4, RTN4RL2, RUFY4, RUNDC3B, RUSC2, RXRG, RYR2, RYR3, S1PR1, S1PR4, S1PR5, SAC3D1, SAP30L, SBSN, SCARA5, SCCPDH, SCGB1B2P,
SCGB1C1, SCIN, SCN1B, SCN8A, SCNN1G, SCO2, SCUBE2, SDK2, SEC14L2, SELENOV, SEMA6D, SEMA7A, SEPTIN11, SERGEF, SERTM1, SEZ6L, SFMBT1, SFRP2, SFRP5, SFTA3, SGPP2, SH3GL2, SH3PXD2A, SH3RF3, SHANK3,
SHC4, SHD, SHE, SHISA3, SHISA6, SHISAL2A, SHISAL2B, SHMT2, SIAH3, SIGIRR, SIRAL2, SIX3, SLC10A4, SLC15A3, SLC16A11, SLC16A12, SLC16A14, SLC1A1, SLC1A2, SLC22A17, SLC22A3, SLC22A31, SLC24A3, SLC25A1, SLC25A48,
SLC25A51, SLC26A4, SLC27A1, SLC27A2, SLC30A1, SLC30A10, SLC30A4, SLC35A4, SLC35D3, SLC35F1, SLC37A2, SLC39A14, SLC43A1, SLC46A2, SLC4A4, SLC5A7, SLC67A1, SLC6A1, SLC6A20, SLC7A14, SLC9A2, SLC9A3, SLC9A3-OT1, SLC9A5, SLC9D1,
SLCO2A1, SLCO3A1, SLFN11, SLFN13, SLIT2, SLITRK5, SMARCD3, SMIM43, SMPD1, SNAP47, SNHG28, SNN, SNORA50C, SNORD104, SNORD115-14, SNORD115-15, SNORD115-20, SNORD115-21, SNORD115-38, SNORD115-7, SNORD116-8, SNORD35A, SNORD37, SNTA1, SNTG2,
SNX16, SNX22, SNX30, SOBP, SORBS3, SOWAHD, SOX11, SOX2, SOX21, SP140, SP9, SPACA7, SPATA31H1, SPECC1, SPHKAP, SPI1, SPIB, SPINK2, SPOCK3, SPON1, SPSB1, SPSB4, SPTBN4, SQOR, SQSTM1,
SRMS, SRRM4, SRSF12, SRSF2, SRSF9, SRXN1, SSTR2, SSTR4, ST14, ST6GALNAC2, ST6GALNAC5, ST8SIA1, ST8SIA2, ST8SIA3, ST8SIA6, STAC, STAMBPL1, STAT5A, STC2, STEAP3, STK25, STK39, STKLD1, STRIP2, STX11,
STXBP6, STYXL1, SULT4A1, SURF1, SURF2, SURF6, SUSD4, SYBU, SYN3, SYNC, SYNE1, SYNPR, SYT13, SYT2, SYT6, SYT9, TAC1, TACR1, TAF15, TALDO1, TARDBP, TBR1, TBX5, TBXA2R, TCF24,
TCF25, TCFL5, TDRD10, TEKT1, TERF2IP, TERT, TESMIN, TFAP2E, TGFB1, THBS2, THEMIS2, TIGD3, TIGD5, TLCD4-RWDD3, TLE5, TLL2, TLR2, TM6SF1, TMC6, TMEFF2, TMEM121, TMEM130, TMEM132A, TMEM132D, TMEM132E-DT,
TMEM169, TMEM179, TMEM200C, TMEM215, TMEM229A, TMEM229B, TMEM250, TMEM278, TMEM52, TMEM60, TMEM74B, TMEM80, TMOD2, TMPRSS4, TNFRSF10C, TNIK, TNNI3, TP53INP1, TPM4, TRHDE, TRIL, TRIM46, TRIM7, TRIM8, TRNP1,
TRPA1, TRPC3, TRPC4, TRPC5, TRPC6, TRPM5, TSC2, TSEN34, TSHZ2, TSPO, TSSK1B, TSSK3, TTBK1, TTC9B, TTC9C, TTPA, TWIST2, UBALD1, UBE2J2, UBQLN1, UBTD1, UCHL1, UCP1, UNC93B1, UPB1,
USP2, USP48, VASH1, VEGFC, VGLL2, VIPR2, VMO1, VPREB1, VPS18, VPS9D1, VSTM2B, VSTM2L, VSTM4, VSX1, VSX2, VTN, WDR26, WDR27, WFDC1, WFDC12, WFIKKN2, WHRN, WIF1, WNT2, WNT9A,
WTAP, WWC2, WWC2-AS2, XKR7, YBX2, YBX3P1, YPEL1, YPEL3, YWHAG, ZBTB21, ZBTB25, ZBTB7C, ZCCHC14, ZFAND5, ZFP36L2, ZFP41, ZFPM2, ZHX2, ZIC3, ZMYND15, ZNF132, ZNF141, ZNF276, ZNF302, ZNF32,
ZNF385B, ZNF454, ZNF497, ZNF512B, ZNF516, ZNF563, ZNF584, ZNF623, ZNF652, ZNF804B, ZNHIT2
